microRNA set: Methylation
Species: Mus musculus
Database: miEAA, miRPathDB WikiPathways mature

microRNAs (2):
mmu-miR-344g-5p, mmu-miR-1905
